Set: Hyaluronan uptake and degradation
Species: Homo sapiens
Database: Harmonizome dataset Reactome Pathways 2024
Link: https://reactome.org/PathwayBrowser/#/R-HSA-2160916
Set type: pathway
Association: protein-pathway associations from curated pathways
Measurement: association by literature curation

Genes (12):
HYAL3, HEXA, HYAL1, LYVE1, CHP1, CD44, GUSB, HYAL2, STAB2, HMMR, HEXB, SLC9A1
